microRNA set: adenylate kinase activity (GO:0004017)
Species: Mus musculus
Database: miEAA, GO Annotations indirect mature

microRNAs (2):
mmu-miR-223-3p mmu-miR-30a-5p
